# sodium:potassium:chloride symporter activity

Organism: Caenorhabditis elegans
Source: Gene Ontology annotations
Aspect: molecular function
Evidence codes: IBA biological aspect of ancestor

Enables the transfer of a solute or solutes from one side of a membrane to the other according to the reaction: Na+(out) + K+(out) + Cl-(out) = Na+(in) + K+(in) + Cl-(in).

Genes annotated directly (2):
- B0303.11 (Solute carrier family 12 protein B0303.11): enables, IBA
- nkcc-1 (Solute carrier family 12 member 1;Solute carrier family 12 member 9): enables, IBA

Identifier: GO:0008511
Synonyms: sodium/potassium/chloride symporter activity
Parent terms: is a potassium:sodium symporter activity; is a sodium:chloride symporter activity; is a potassium:chloride symporter activity
